clathrin light chain binding
Caenorhabditis elegans, Gene Ontology annotations

Binding to a clathrin light chain.

Identifier: GO:0032051
Parent terms: is a clathrin binding
Aspect: molecular function
Evidence codes: IBA biological aspect of ancestor; IEA electronic annotation

Genes annotated directly (1):
- chc-1 (putative clathrin heavy chain 1): enables, IEA; IBA
